Organism: Homo sapiens
Source: ChEA3 tissue library, cervix
Content: genes co-expressed with the factor in samples of this tissue

Co-expressed genes (300):
EMILIN2, SATB1, ZFYVE16, CPQ, TMOD2, TMEM119, GPR137B, ARID4B, TRIM22, SSBP2, ZEB2, DNAJC18, CYP27A1, TRIM13, VCAN, SLC7A14, DENND2A, GHR, ATP8B4, CREBRF, ZNF660, MAN1C1, KLHL24, HNMT, FCGRT,
ID2, GBP2, RORB, SDC2, VPS41, CTSB, USP4, S1PR3, WTAP, HBP1, JAM2, SH3BGRL, CSGALNACT2, RIPOR2, SLC1A2, ARL6IP5, GLIPR2, SMIM14, RUFY3, GK, PCDHGA10, ENPP2, HSD11B1, CHI3L1, ST3GAL1,
KDM7A, COLEC12, YPEL5, NFE2L2, IFNAR1, ASAH1, NTNG1, P2RX4, PLEKHA3, ARL14EP, CMTM6, MAN1A1, PIK3C3, RBPJ, OLFML2B, LEPROT, SCYL3, SCPEP1, MAF, DNAJB9, AZI2, WIPI1, PNPLA8, ANKRD28, SLC30A4,
ANPEP, ARFGAP3, RP3-403A15.5, EMC3, ERBIN, MAFB, KMT2E, RPS27L, EDNRB, SPATA13, TLE4, RPS6KA6, AP1S2, RAB8B, PTGIS, PDE4DIP, ARHGAP28, SOD2, MMP19, SMPDL3A, ATP6V1B2, TNRC6C, SLC40A1, RIPOR3, AC069542.1,
CCDC90B, BNIP3L, ALDH2, BORCS7, WDR48, MLPH, BAZ2B, CYLD, NUCB2, MYLIP, FNBP1, RP11-722G7.1, SEC62, APOC1, SDCCAG8, HLA-DQA1, STX7, SYT11, USP8, CYRIA, DNMT3A, FBXO33, C14orf132, TNFAIP6, HECA,
EYA1, CD302, PBDC1, ARLN, TRIM38, EOGT, N4BP2L1, HOOK3, STX12, CCDC69, ANKRD12, CD160, ZNF527, MYO9A, TMBIM4, ARHGEF6, JAK2, TBC1D15, TMSB4X, PLXNC1, UFM1, PTGER2, ABCA6, TANK, TRIP11,
PLPP3, CYBRD1, CCNB3P1, SDCBP, FAM20A, ZDHHC14, SHOC2, SLC16A10, SOX6, C9orf72, NAGK, PCYT1B, SNX9, ERN1, SERPINF1, BMPR1B, LYST, BEND2, CLIC2, STXBP3, GAS7, NAMPT, TNIP3, HS3ST3B1, YPEL1,
TCF4, EREG, IL1R1, GLIPR1, FNIP2, GPNMB, TMEM50B, KMO, FBXL5, RNF130, NPC2, PLCB1, SLC2A10, BHMT2, ZNF844, C1orf54, CCDC82, CADM1, SGK3, BACH1, DOCK10, CENPC, CHST2, RGL1, SPP1,
TUT7, OAT, MMP9, TNFRSF1B, MOBP, AGPAT4, CCDC152, PLXDC2, CTB-63M22.1, LRRC69, TNFRSF9, ZNF662, LRRN4CL, ADAM28, LIPN, PDPN, IQGAP2, REXO1L1P, CCDC149, PXK, CNOT2, KLHL7, TLR4, HGF, SERPING1,
DACT3, RP11-1046B16.1, PPIL4, ATF2, GSPT2, B3GALT5, KIDINS220, HOXA5, MDFIC, CCDC71L, AC090498.1, UBE2W, CAMK2B, ADAMDEC1, DISP2, RPL36A-HNRNPH2, APOBEC3D, SYF2, CXCL12, VMA22, ARID4A, ZNG1B, HCST, FCER1G, DECR1,
RHOQ, BTBD19, MASP1, KLHL6, ENTPD1, ZFP14, SPIB, CLEC4D, MPHOSPH8, FOXP1, MSC, PDGFRA, NUPR1, ATP6V1C1, RPL3P4, BST1, CLEC4E, NEUROD2, DOCK4, WASHC3, LIMS1, C1R, MOB1B, PWWP3B, MAML2,
HLA-DMA, RP11-244J10.1, SCP2, CYP20A1, SUSD1, SIGLEC15, ARHGEF26, GPC6, CERT1, SIRPA, JMJD1C, MAP3K5, TGFB2, VPS26C, MRAS, KCNJ3, ARL8B, ZNF350, CARD8, SERINC1, MFSD1, RPS23P1, KCNJ2, GNG2, HACD4

Transcription factor: ARID5B (AT-rich interaction domain 5B)
